Curated Gene Ontology annotations of one organism
Evidence codes: IPI physical interaction; ISS sequence or structural similarity

3'-5' DNA helicase activity (molecular function, GO:0043138)
- P03073 (Large T antigen): enables, ISS

ATP hydrolysis activity (molecular function, GO:0016887)
- P03073: enables, ISS

protein binding (molecular function, GO:0005515)
- P68835 (Small t antigen): enables, IPI with UniProtKB:P30153 PMID:9847399
- P03077 (Middle T antigen): enables, IPI with UniProtKB:P30153 PMID:9847399

host cell nucleus (cellular component, GO:0042025)
- P03090 (Major capsid protein VP1): located in, ISS
- P03073: located in, ISS
- P68835: located in, ISS

Organism: Murine polyomavirus strain A2
